# CADM4

Organism: Homo sapiens
Source: miEAA, NPInter mature

microRNAs (34):
- hsa-miR-129-2-3p
- hsa-miR-154-3p
- hsa-miR-1976
- hsa-miR-4260
- hsa-miR-3175
- hsa-miR-204-5p
- hsa-miR-302b-3p
- hsa-miR-3119
- hsa-miR-302c-3p
- hsa-miR-425-3p
- hsa-miR-19b-1-5p
- hsa-miR-527
- hsa-miR-211-5p
- hsa-miR-518a-3p
- hsa-miR-185-3p
- hsa-miR-296-3p
- hsa-miR-1913
- hsa-miR-147a
- hsa-miR-302d-3p
- hsa-miR-138-2-3p
- hsa-miR-4290
- hsa-miR-4307
- hsa-miR-3150a-3p
- hsa-miR-335-3p
- hsa-miR-92a-1-5p
- hsa-miR-486-3p
- hsa-miR-19a-3p
- hsa-miR-135b-3p
- hsa-miR-487a-3p
- hsa-miR-324-3p
- hsa-miR-135a-5p
- hsa-miR-3145-3p
- hsa-miR-450b-3p
- hsa-miR-342-3p
